Organism: Homo sapiens
Source: ChEA3 tissue library, other lower GI
Content: genes co-expressed with the factor in samples of this tissue

Co-expressed genes (300):
PDX1, NPC1L1, SFRP5, SMIM24, CEACAM18, TMEM150B, TMEM253, IL17RE, PCK2, FBP1, TKFC, DHRS11, REEP6, ERICH4, CREB3L3, TMEM82, SCAMP5, ACY3, HEBP1, PEPD, PRDM16, SLC13A2, MAB21L4, NAGS, SLC28A1,
EPS8L3, NR1I2, TM4SF5, VILL, ABCG8, DQX1, KCNK5, IGSF23, NHERF4, CRYL1, SLC2A5, GDPD2, LMTK1, AKR1B10, LTK, MLN, CHP2, GPRIN2, OTOP3, RAPGEFL1, RAB17, SLC46A1, CIDEB, TIGD3, OTC,
EXOC3L4, NGEF, CIMAP2, SLC39A4, GATA5, SLC2A7, TRIM15, SCARB1, ZBTB7B, AL135787.1, MLXIPL, KHK, AC009014.3, PRKCD, SLC5A9, CLDN15, CDHR2, CDC42BPG, CPNE6, C1orf115, ZNF488, CDK18, CAPN13, RBP2, NHERF1,
AKR7A3, GLTPD2, SLC6A19, RPS6KA1, PLCB3, ABCG5, DDC, SLC25A20, PRR15L, CKMT1B, DGAT2L7P, MYO1A, PRAP1, GNG13, DGAT1, CARD10, MISP, TMEM132E, ITPKA, HAPLN4, CKMT1A, FABP1, CYP4F12, SIGLEC12, PNLIPRP2,
ACY1, CENPVL3, KRT2, NAT8B, PRKCZ, CCK, AKR1C3, ESRRA, DOK4, CYP2D6, CES2, TM6SF2, GUCD1, PPP1R14D, CBR1, CASP16P, EPHX2, ACO2, ALS2CL, TMEM25, TRIM10, EVPLL, SLC16A5, ARHGEF16, OSBPL7,
HECTD3, MYH14, TMT1B, ACADS, AC098828.3, S100A14, KLC4, TM4SF4, TSPO2, SLC25A5, SLC51B, MGAT4B, APOBEC1, CCL15, TRAF4, HACL1, MOGAT2, ELL3, RP11-644F5.15, EFNA2, CMBL, DHDH, AC004754.3, CDHR5, ANXA13,
GPT, CGN, GPR35, KIFC3, SDHB, NR0B2, ASPDH, GGN, DENND1C, SRC, SHMT1, AKR7L, FAM3B, B3GNT8, MYO7B, PBLD, OSGIN1, CRAT, CBLC, TMPRSS2, SACK1E, SCT, ACSS2, USH1C, PLEKHG6,
ADI1, BEGAIN, CCDC63, KRT72, HKDC1, ADA, SLC39A5, PTPRH, TMEM74B, BAIAP2L2, CYP2S1, GRAMD4, ANO9, SLC6A20, Z69890.1, OGDH, SUCLG1, CYP27A1, CES3, C1orf116, SDHA, SERPINA12, GHRH, CRYBG2, NAT2,
GALNT6, DGKQ, CHST5, SSUH2, GSDMB, GATM, APOC3, MIGA2, GPD1, C1orf226, CARMIL3, HNF4A, TNFRSF14, CAMSAP3, KRT74, OIT3, TPRN, SEPHS2, LPIN2, FOXA3, KRT8P38, CTSE, MYO15B, PLEKHA7, C1QTNF12,
ELMO3, C11orf86, TMEM54, ACOX2, RETSAT, SLC5A1, SMPD3, HNF1A, SPACA4, CYP2C18, ESPN, GOLT1A, PGM1, FBXO2, MST1P2, PCK1, VDR, PTK6, BAK1, UCN3, SGK2, CCL25, TRIM14, PRAG1, GIP,
ATP5MC3, HIP1R, OMP, ANKRD9, AFG3L2, RASL11A, ZNF511-PRAP1, PLA2G12B, TTC7A, ARRB2, MYO5B, ACAA2, TBX10, AC007325.2, AKR1B10P1, CIDEC, GMDS, EPB41L4B, TOMM40L, PLEKHS1, ACSS1, GEMIN8P4, VIL1, KCNK10, SLC25A4,
GRAMD1B, AMN, MST1L, EXOC3, MST1, AC098614.1, ARHGAP27, CAMK2G, CC2D1A, MTARC2, PARP12, RP11-77K12.7, PKLR, PFKFB4, INAVA, CORO2A, INPP5J, SULT4A1, TPSG1, MMP28, PLEK2, GUCA2B, ISX, ENPP7, TRIM3

Transcription factor: GATA4 (GATA binding protein 4)
